# KDM6A

Organism: Homo sapiens
Source: miEAA, TransmiR Transcription factors precursor

microRNAs (103):
hsa-mir-6801 hsa-mir-637 hsa-mir-6833 hsa-mir-6515 hsa-mir-4276 hsa-mir-4537 hsa-mir-3940 hsa-mir-4748 hsa-mir-6847 hsa-mir-6859-3 hsa-mir-5010 hsa-mir-4772 hsa-mir-5571 hsa-mir-548at hsa-mir-1288 hsa-mir-6514 hsa-mir-3909 hsa-mir-151a hsa-mir-6762 hsa-mir-6878 hsa-mir-4437 hsa-mir-6797 hsa-mir-4751 hsa-mir-200c hsa-mir-5187
hsa-mir-4706 hsa-mir-6799 hsa-mir-548t hsa-mir-1279 hsa-mir-1972-2 hsa-mir-6786 hsa-mir-4507 hsa-mir-301a hsa-mir-7-3 hsa-let-7d hsa-mir-6819 hsa-mir-128-1 hsa-mir-4688 hsa-mir-4265 hsa-mir-4744 hsa-mir-5087 hsa-mir-148b hsa-mir-6737 hsa-mir-7848 hsa-mir-4506 hsa-mir-5697 hsa-mir-4539 hsa-mir-3945 hsa-mir-454 hsa-mir-3649
hsa-let-7a-1 hsa-mir-658 hsa-mir-640 hsa-mir-7113 hsa-mir-223 hsa-mir-548j hsa-mir-937 hsa-mir-3186 hsa-mir-320e hsa-mir-4538 hsa-mir-3134 hsa-mir-6877 hsa-mir-6721 hsa-mir-5683 hsa-mir-6793 hsa-mir-3163 hsa-mir-1972-1 hsa-mir-6729 hsa-mir-4691 hsa-mir-6791 hsa-let-7f-1 hsa-mir-4457 hsa-mir-4312 hsa-mir-638 hsa-mir-7114
hsa-mir-4517 hsa-mir-6785 hsa-mir-4485 hsa-mir-6883 hsa-mir-5088 hsa-mir-3162 hsa-mir-4796 hsa-mir-12136 hsa-mir-1914 hsa-mir-4525 hsa-mir-3181 hsa-mir-4722 hsa-mir-4326 hsa-mir-4638 hsa-mir-4655 hsa-mir-339 hsa-mir-6798 hsa-mir-141 hsa-mir-1302-10 hsa-mir-4479 hsa-mir-4999 hsa-mir-3138 hsa-mir-4258 hsa-mir-3654 hsa-mir-647
hsa-mir-4745 hsa-mir-568 hsa-mir-103a-2
